Organism: Homo sapiens
Source: DSigDB
Evidence: kinase inhibitor profiling, Roche panel

Targets (14):
- AXL (AXL receptor tyrosine kinase): Ki 3.98107 nM
- BLK (BLK proto-oncogene, Src family tyrosine kinase): Ki 1.0 nM
- CSF1R (colony stimulating factor 1 receptor): Ki 6.30957 nM
- EPHA2 (EPH receptor A2): Ki 12.5893 nM
- FLT1 (fms related receptor tyrosine kinase 1): Ki 0.398107 nM
- FLT3 (fms related receptor tyrosine kinase 3): Ki 1.99526 nM
- FLT4 (fms related receptor tyrosine kinase 4): Ki 3.16228 nM
- FRK (fyn related Src family tyrosine kinase): Ki 6.30957 nM
- FYN (FYN proto-oncogene, Src family tyrosine kinase): Ki 7.94328 nM
- HIPK4 (homeodomain interacting protein kinase 4): Ki 12.5893 nM
- KIT (KIT proto-oncogene, receptor tyrosine kinase): Ki 1.99526 nM
- LCK (LCK proto-oncogene, Src family tyrosine kinase): Ki 1.58489 nM
- LYN (LYN proto-oncogene, Src family tyrosine kinase): Ki 1.99526 nM
- NTRK3 (neurotrophic receptor tyrosine kinase 3): Ki 1.25893 nM

Compound: Kinome_439
